# resistance to chemicals: increased (hydroxyurea)

Organism: Saccharomyces cerevisiae S288C
Source: Saccharomyces Genome Database phenotype annotations

Genes whose perturbation gives this phenotype (247):
- RTR1: null, homozygous diploid, competitive growth PMID:16738548
- NUR1: null, systematic mutation set PMID:21179023
- HHF2: null, systematic mutation set PMID:21179023
- IBA57: null, systematic mutation set PMID:15239834
- PAT1: null, systematic mutation set PMID:21179023
- UBA4: null, systematic mutation set PMID:21179023
- UBC5: null, systematic mutation set PMID:21179023
- PIH1: null, systematic mutation set PMID:21179023
- NOP16: null, systematic mutation set PMID:21179023
- RPL34A: null, homozygous diploid, competitive growth PMID:16738548
- NUP53 (FG-nucleoporin NUP53): null, systematic mutation set PMID:21179023
- SGN1: null, systematic mutation set PMID:21179023
- GIS1: null, systematic mutation set PMID:21179023
- PHO23: null, systematic mutation set PMID:21179023
- MTC4: null, systematic mutation set PMID:21179023
- UAF30: null, homozygous diploid, competitive growth PMID:16738548
- NUP170 (Nup170p): null, systematic mutation set PMID:21179023
- RRP8: null, systematic mutation set PMID:21179023
- PUS4: overexpression, systematic mutation set, abrogates toxicity PMID:27693355
- TRS65: null, systematic mutation set PMID:21179023
- UPS1: null, systematic mutation set PMID:15239834
- RPS9B: null, systematic mutation set PMID:15239834
- RRM3: null, systematic mutation set PMID:21179023
- ALG12: null, systematic mutation set PMID:21179023
- PLP1: null, systematic mutation set PMID:21179023
- NOT3: null, systematic mutation set PMID:21179023
- ZWF1: null, systematic mutation set PMID:15239834
- HHO1: null, systematic mutation set PMID:21179023
- UME1: null, systematic mutation set PMID:21179023
- RPL7A: null, systematic mutation set PMID:15239834
- PDR3: overexpression, systematic mutation set, abrogates toxicity PMID:27693355
- RNR4: null, systematic mutation set PMID:15239834
- PTK2: null, systematic mutation set PMID:21179023
- ECM22: reduction of function, systematic mutation set PMID:34663920
- MAD1: null, systematic mutation set PMID:21179023
- MAL31: overexpression, systematic mutation set, abrogates toxicity PMID:27693355
- SNF3 (glucose sensor): null, systematic mutation set PMID:21179023
- RKM3: overexpression, systematic mutation set, abrogates toxicity PMID:27693355
- ERD1: null, systematic mutation set PMID:21179023
- RSM19: null, systematic mutation set PMID:15239834
- RTT106: null, systematic mutation set PMID:21179023
- BCL1: overexpression, systematic mutation set, abrogates toxicity PMID:27693355
- APL5: null, systematic mutation set PMID:21179023
- SPE1: null, heterozygous diploid PMID:18245329
- FPK1: null, systematic mutation set PMID:21179023
- FYV5 (Fyv5p): null, homozygous diploid, competitive growth PMID:16738548
- SUT2: overexpression, systematic mutation set, abrogates toxicity PMID:27693355
- YKU80: null, systematic mutation set PMID:21179023
- AVT2: null, systematic mutation set PMID:21179023
- TCB3: null, systematic mutation set PMID:21179023
- LSM7: null, systematic mutation set PMID:21179023
- ADE57: null, homozygous diploid, competitive growth PMID:16738548
- MAD3: null, systematic mutation set PMID:21179023
- CLN1: null, systematic mutation set PMID:21179023
- IOC3 (Ioc3p): null, systematic mutation set PMID:21179023
- TPS2: null, systematic mutation set PMID:21179023
- PSY2: null, systematic mutation set PMID:21179023
- ERV46: null, systematic mutation set PMID:21179023
- SPT21: null, systematic mutation set PMID:21179023
- ASH1: null, systematic mutation set PMID:21179023
- PTP2: null, systematic mutation set PMID:21179023
- KSP1: null, systematic mutation set PMID:21179023
- PAN3 (PAN-complex poly(A)-binding subunit PAN3): null, systematic mutation set PMID:21179023
- CKI1: null, systematic mutation set PMID:21179023
- MDM30: null, systematic mutation set PMID:15239834
- CNE1: null, systematic mutation set PMID:21179023
- CTI6: null, systematic mutation set PMID:21179023
- PMR1: null, systematic mutation set PMID:21179023
- URE2: overexpression, systematic mutation set, abrogates toxicity PMID:27693355
- HHT1: null, systematic mutation set PMID:21179023
- DAP1: null, systematic mutation set PMID:15239834
- YML119W: null, systematic mutation set PMID:21179023
- IES2: null, systematic mutation set PMID:21179023
- RPS23A: null, homozygous diploid, competitive growth PMID:16738548
- TPM1: null, systematic mutation set PMID:21179023
- ART5: overexpression, systematic mutation set, abrogates toxicity PMID:27693355
- YGR237C: null, systematic mutation set PMID:21179023
- RPL39: null, systematic mutation set PMID:15239834
- RXT3 (Rxt3p): null, systematic mutation set PMID:21179023
- LDO16: null, systematic mutation set PMID:21179023
- MTC7: null, homozygous diploid, competitive growth PMID:16738548
- ENV11: null, systematic mutation set PMID:21179023
- RHO5: overexpression, systematic mutation set, abrogates toxicity PMID:27693355
- GLC8: overexpression, systematic mutation set, abrogates toxicity PMID:27693355
- TPM2: null, systematic mutation set PMID:21179023
- EOS1: null, systematic mutation set PMID:21179023
- AGP1: null, systematic mutation set PMID:21179023
- EAF6: null, systematic mutation set PMID:21179023
- SML1: null, classical genetics PMID:9774971
- SNT1: null, systematic mutation set PMID:21179023
- YNL170W: null, systematic mutation set PMID:15239834
- SRB2: null, systematic mutation set PMID:21179023
- RDI1: overexpression, systematic mutation set, abrogates toxicity PMID:27693355
- MLP2: null, systematic mutation set PMID:21179023
- PMT1: null, systematic mutation set PMID:21179023
- MSI1: null, systematic mutation set PMID:21179023
- YME1: null, systematic mutation set PMID:15239834
- HOS1 (histone deacetylase): overexpression, systematic mutation set, abrogates toxicity PMID:27693355
- MSC3: null, systematic mutation set PMID:21179023
- HHT2: null, systematic mutation set PMID:21179023
- TIM18: null, systematic mutation set PMID:21179023
- REC104: null, systematic mutation set PMID:21179023
- NGG1: null, systematic mutation set PMID:15239834
- ISR1: null, homozygous diploid, competitive growth PMID:16738548
- PIL1 (lipid-binding protein PIL1): null, systematic mutation set PMID:21179023
- RLM1: null, systematic mutation set PMID:21179023
- HHF1: null, systematic mutation set PMID:21179023
- CAP1 (Cap1p): null, systematic mutation set PMID:21179023
- DBP7: null, systematic mutation set PMID:15239834
- SRB8: null, systematic mutation set PMID:21179023
- SAM1: null, heterozygous diploid PMID:18245329
- CAX4: null, systematic mutation set PMID:15239834
- CDC12: overexpression, systematic mutation set, abrogates toxicity PMID:27693355
- CAF120: null, systematic mutation set PMID:21179023
- OPI1: null, systematic mutation set PMID:21179023
- STE24: null, systematic mutation set PMID:21179023
- STE50: null, systematic mutation set PMID:21179023
- IFA38: null, systematic mutation set PMID:21179023
- ADK1: null, systematic mutation set PMID:15239834
- MBP1: null, classical genetics PMID:9012827
- STE20: null, systematic mutation set PMID:21179023
- BUD6: null, systematic mutation set PMID:21179023
- IES5: null, systematic mutation set PMID:21179023
- YKU70: null, systematic mutation set PMID:21179023
- RPN4: null, systematic mutation set PMID:15239834
- NOP12: null, systematic mutation set PMID:21179023
- ADO1: null, systematic mutation set PMID:15239834
- GAC1 (protein phosphatase regulator GAC1): null, systematic mutation set PMID:21179023
- PCL9: overexpression, systematic mutation set, abrogates toxicity PMID:27693355
- SRL4: null, classical genetics PMID:18337697
- RPL36A: null, homozygous diploid, competitive growth PMID:16738548
- SUR7: null, systematic mutation set PMID:21179023
- BCK1: null, systematic mutation set PMID:21179023
- LAF1: null, systematic mutation set PMID:21179023
- ASK10: null, systematic mutation set PMID:21179023
- PSP1: null, systematic mutation set PMID:21179023
- BBC1: null, systematic mutation set PMID:21179023
- SPF1: null, systematic mutation set PMID:21179023
- DDE1: null, systematic mutation set PMID:15239834
- YPL150W: null, systematic mutation set PMID:21179023
- AIR2: null, systematic mutation set PMID:21179023
- RTT101: overexpression, systematic mutation set, abrogates toxicity PMID:27693355
- KEL1: null, systematic mutation set PMID:21179023
- ERV14: null, systematic mutation set PMID:21179023
- NUP100: null, systematic mutation set PMID:21179023
- PEX1: null, systematic mutation set PMID:21179023
- NPR1: null, systematic mutation set PMID:21179023
- FYV6: null, systematic mutation set PMID:15239834
- RSM7: null, systematic mutation set PMID:15239834
- STB1: null, systematic mutation set PMID:21179023
- AIM3: null, systematic mutation set PMID:21179023
- FYV7 (Fyv7p): null, homozygous diploid, competitive growth PMID:16738548
- TUB3 (alpha-tubulin TUB3): null, systematic mutation set PMID:21179023
- HRK1: null, heterozygous diploid, growth in liquid medium PMID:23531409
- SND3: null, systematic mutation set PMID:15239834
- SWR1: null, systematic mutation set PMID:21179023
- UFD2: null, systematic mutation set PMID:21179023
- YPR096C: null, classical genetics PMID:37164009
- SCH9 (serine/threonine protein kinase SCH9): null, classical genetics PMID:23518504
- GLN3: null, homozygous diploid, competitive growth PMID:16738548
- BEM1: null, systematic mutation set PMID:21179023
- ELO2: null, systematic mutation set PMID:21179023
- MTC6: null, systematic mutation set PMID:21179023
- HST1: null, systematic mutation set PMID:21179023
- YAP3: null, systematic mutation set PMID:21179023
- YMD8: overexpression, systematic mutation set, abrogates toxicity PMID:27693355
- MDM35: null, systematic mutation set PMID:15239834; null, systematic mutation set PMID:21179023
- ISA1: null, systematic mutation set PMID:15239834
- VPS13: null, systematic mutation set PMID:21179023
- CRT10: null, classical genetics PMID:16600900
- BUD14: null, systematic mutation set PMID:21179023
- CIN8: null, homozygous diploid, competitive growth PMID:16738548
- ILV1: overexpression, systematic mutation set, abrogates toxicity PMID:27693355
- YKL169C: null, systematic mutation set PMID:15239834
- YFH1: overexpression, systematic mutation set, abrogates toxicity PMID:27693355
- YMR193C-A: null, homozygous diploid, competitive growth PMID:16738548
- URA7: null, homozygous diploid, competitive growth PMID:16738548
- REV7: null, systematic mutation set PMID:21179023
- BUG1: null, systematic mutation set PMID:21179023
- INP51: null, systematic mutation set PMID:21179023
- CHS7: null, systematic mutation set PMID:21179023
- SAK1: null, systematic mutation set PMID:21179023
- SLG1: null, systematic mutation set PMID:21179023
- SAP1: overexpression, systematic mutation set, abrogates toxicity PMID:27693355
- AIM34: null, systematic mutation set PMID:21179023
- MYG1: null, homozygous diploid, competitive growth PMID:16738548
- HDA2: null, systematic mutation set PMID:15239834
- SMA2: overexpression, systematic mutation set, abrogates toxicity PMID:27693355
- STP4 (Stp4p): null, systematic mutation set PMID:21179023
- SLT2: null, systematic mutation set PMID:21179023
- MAK10: null, systematic mutation set PMID:21179023
- PRK1: null, systematic mutation set PMID:21179023
- ATG17: null, systematic mutation set PMID:15239834
- THR1: null, systematic mutation set PMID:21179023
- RIC1: null, homozygous diploid, competitive growth PMID:16738548
- CYK3: null, systematic mutation set PMID:21179023
- PHO90: null, systematic mutation set PMID:21179023
- MSC1: null, homozygous diploid, competitive growth PMID:16738548
- RFX1: null, homozygous diploid, competitive growth PMID:16738548
- JJJ1: null, systematic mutation set PMID:21179023
- PTC1: null, systematic mutation set PMID:21179023
- MST28: overexpression, systematic mutation set, abrogates toxicity PMID:27693355
- MLH1: null, heterozygous diploid, growth in liquid medium PMID:23531409
- SET3: null, systematic mutation set PMID:21179023
- DOT6: null, systematic mutation set PMID:21179023
- LIN1 (U5 snRNP complex subunit LIN1): null, systematic mutation set PMID:21179023
- IML3: null, systematic mutation set PMID:21179023
- INO2: null, systematic mutation set PMID:15239834
- PPH22: null, systematic mutation set PMID:21179023
- SSY1 (Ssy1p): overexpression, systematic mutation set, abrogates toxicity PMID:27693355
- CLB6: null, systematic mutation set PMID:21179023
- YDR114C: null, systematic mutation set PMID:15239834
- KAR5: null, systematic mutation set PMID:21179023
- REG1: null, systematic mutation set PMID:15239834
- LHP1: null, systematic mutation set PMID:21179023
- DPL1: null, systematic mutation set PMID:21179023
- PEX22: null, systematic mutation set PMID:21179023
- STP22: null, heterozygous diploid, growth in liquid medium PMID:23531409
- UBC11: null, systematic mutation set PMID:21179023
- CAP2: null, systematic mutation set PMID:21179023
- EST1: null, systematic mutation set PMID:15239834
- ESC1: null, homozygous diploid, competitive growth PMID:16738548
- CMP2: null, systematic mutation set PMID:21179023
- ADE4: null, homozygous diploid, competitive growth PMID:16738548
- MFT1: null, systematic mutation set PMID:21179023
- CIN4: null, systematic mutation set PMID:21179023
- IRS4: null, systematic mutation set PMID:21179023
- NUP2: null, systematic mutation set PMID:21179023
- GFD1: null, systematic mutation set PMID:21179023
- YDL032W: null, systematic mutation set PMID:15239834
- MNN11: null, systematic mutation set PMID:21179023
- YGL081W: null, systematic mutation set PMID:21179023
- YPR099C: null, systematic mutation set PMID:15239834
- TSA1: null, systematic mutation set PMID:21179023
- MID1: null, systematic mutation set PMID:21179023
- MSS18: null, systematic mutation set PMID:21179023
- EDE1: null, systematic mutation set PMID:21179023
- POR1: null, systematic mutation set PMID:15239834
- TDP1 (tyrosyl-DNA phosphodiesterase 1): null, systematic mutation set PMID:21179023
- CRN1 (coronin): null, systematic mutation set PMID:21179023
- TCB2: null, systematic mutation set PMID:21179023
- TMA17: null, heterozygous diploid PMID:18245329
- YAL066W: null, heterozygous diploid PMID:18245329
- MSH6: null, systematic mutation set PMID:21179023
- GEF1: overexpression, systematic mutation set, abrogates toxicity PMID:27693355
- KTR2: null, systematic mutation set PMID:21179023
- DBR1: null, systematic mutation set PMID:21179023

Parent terms: is a resistance to chemicals: increased
